Protein S deficiency
Homo sapiens, Enrichr library Rare Diseases AutoRIF Gene Lists

Set type: genes associated with a disease
Resource: https://amp.pharm.mssm.edu/geneshot/

Genes (106):
SERPINC1, BAD, THBD, TG, VIT, FBN1, TNF, MSN, F12, CD55, ACE, REN, SERPING1, POLE, AIRE, CD34, TF, MMD, POLI, SHBG, PROCR, PDF, CD4, APC, PROS1,
GAS6, CA2, IVD, EDA, AVP, C2, SCD, C4A, F2, STAM, PTS, SMS, ADAMTS13, F5, HBA1, PALM, COIL, CD59, ARC, JAK2, DAG1, CD46, TAT, MAL, PSD,
SRI, HP, PIP, AMT, MPL, PPL, AHR, CAST, DST, C4B, CGA, PLG, TYRO3, GLA, SPR, TYR, MTHFR, HLA-B, SERPINA5, DPT, PTH, OAT, TFPI, C4BPA, IDE,
KIT, INA, CAD, BCR, CXCL12, AXL, ABO, EGF, VWF, AGA, CALR, F8, NNT, GAL, THBS1, DROSHA, PTGS2, SP1, DNAJC6, MED1, INS, GPI, PIK3CA, TTPA, LIPE,
C4BPB, CEL, BORA, AKT1, VEGFA, CAPS
